Organism: Arabidopsis thaliana
Source: Gene Ontology annotations
Aspect: cellular component
Evidence codes: IBA biological aspect of ancestor; IEA electronic annotation; TAS traceable author statement

Genes annotated directly (3):
- BLOS2 (biogenesis of lysosome organelles complex 1 subunit-like protein): part of, TAS PMID:20971704
- AT1G79070 (SNARE-associated protein-like protein): part of, IEA
- BLOS1 (GCN5L1 family protein): part of, TAS PMID:20971704; IEA; IBA

GO term: BLOC-1 complex
A protein complex required for the biogenesis of specialized organelles of the endosomal-lysosomal system, such as melanosomes and platelet dense granules. Many of the protein subunits are conserved between mouse and human; the mouse complex contains the Pallidin, Muted, Cappuccino, Dysbindin, Snapin, BLOS1, BLOS2, AND BLOS3 proteins.
Identifier: GO:0031083
Parent terms: is a BLOC complex
